# regulation of lipid metabolic process (GO:0019216)

Organism: Drosophila melanogaster
Source: FlyEnrichr library GO Biological Process 2018
Set type: genes annotated to a Gene Ontology biological process

Genes (11):
foxo, Lpin, bwa, Seipin, spas, Desat1, chico, CG13601, Pdp1, CG43999, CG43998
